HP_HEMIBALLISMUS
Homo sapiens, MSigDB 2026.2.Hs, Human Phenotype Ontology

Hemiballismus. Hemiballismus is a rare movement disorder that is caused primarily by damage to various areas in the basal ganglia. Hemiballismus is usually characterized by involuntary flinging motions of the extremities. The movements are often violent and have wide amplitudes of motion. They are continuous and random and can involve proximal and/or distal muscles on one side of the body, while some cases even include the facial muscles. The more a patient is active, the more the movements increase. With relaxation comes a decrease in movements. [https://orcid.org/0009-0006-4530-3154]

Exact source: HP:0100248

Members (5):
MRM2 SYT1 EIF2AK2 PDE10A PPFIA3
